# intracranial vasospasm

Organism: Danio rerio
Source: Alliance of Genome Resources disease annotations
Evidence codes: IEA electronic annotation

Constriction of arteries in the SKULL due to sudden, sharp, and often persistent smooth muscle contraction in blood vessels. Intracranial vasospasm results in reduced vessel lumen caliber, restricted blood flow to the brain, and BRAIN ISCHEMIA that may lead to hypoxic-ischemic brain injury (HYPOXIA-ISCHEMIA, BRAIN).

Associated genes (9):
- ccl35.2 (chemokine (C-C motif) ligand 35, duplicate 2): marker via orthology, IEA based on Ccl2 (Rno)
- ccl38.1 (chemokine (C-C motif) ligand 38, duplicate 1): marker via orthology, IEA based on Ccl2 (Rno)
- ccl38.6 (chemokine (C-C motif) ligand 38, duplicate 6): marker via orthology, IEA based on Ccl2 (Rno)
- hmox1a (heme oxygenase 1a): implicated via orthology, IEA based on HMOX1 (Hsa), Hmox1 (Rno)
- hmox1b (heme oxygenase 1b): implicated via orthology, IEA based on HMOX1 (Hsa)
- ryr1a (ryanodine receptor 1a (skeletal)): implicated via orthology, IEA based on RYR1 (Hsa)
- ryr1b (ryanodine receptor 1b (skeletal)): implicated via orthology, IEA based on RYR1 (Hsa)
- tnca (tenascin Ca): marker via orthology, IEA based on TNC (Hsa)
- tncb (tenascin Cb): marker via orthology, IEA based on TNC (Hsa)

Identifier: DOID:13100
Synonyms: cerebral angiospasm; cerebral angiospasms; Cerebral Artery Spasm; Cerebral Artery Spasms; Cerebral Vasospasm; Cerebral Vasospasms
Parent terms: is a cerebrovascular disease
